Set: 42MGBA
Species: Homo sapiens
Database: Harmonizome dataset CCLE Cell Line Gene CNV Profiles
Set type: cell line
Association: gene-cell line associations by copy number variation of gene across cell lines
Measurement: copy number variation by microarray

High copy number (98):
- CCSER1 (coiled-coil serine rich protein 1)
- ATP2C1 (ATPase secretory pathway Ca2+ transporting 1)
- NEGR1 (neuronal growth regulator 1)
- LINC00515 (long independently transcribed non-coding RNA 515)
- MIR155 (microRNA 155)
- MIR155HG (MIR155 host gene)
- GABPA (GA binding protein transcription factor subunit alpha)
- JAM2 (junctional adhesion molecule 2)
- ATP5PF (ATP synthase peripheral stalk subunit F6)
- LINC00158 (long independently transcribed non-coding RNA 158)
- LOC339622
- APP (amyloid beta precursor protein)
- ADAMTS1 (ADAM metallopeptidase with thrombospondin type 1 motif 1)
- LINC00113 (long independently transcribed non-coding RNA 113)
- ADAMTS5 (ADAM metallopeptidase with thrombospondin type 1 motif 5)
- MIR4759 (microRNA 4759)
- LINC00314 (long independently transcribed non-coding RNA 314)
- MRPL39 (mitochondrial ribosomal protein L39)
- CYYR1 (cysteine and tyrosine rich 1)
- D21S2088E (D21S2088E)
- LINC00317 (long independently transcribed non-coding RNA 317)
- LINC00320 (long independently transcribed non-coding RNA 320)
- LINC00308 (long independently transcribed non-coding RNA 308)
- TMPRSS15 (transmembrane serine protease 15)
- LINC03147 (long independently transcribed non-coding RNA 3147)
- OR13C5 (olfactory receptor family 13 subfamily C member 5)
- C21orf91 (chromosome 21 open reading frame 91)
- C21orf91-OT1 (C21orf91 overlapping transcript 1)
- MIRLET7C (microRNA let-7c)
- MIR99A (microRNA 99a)
- CHODL (chondrolectin)
- ASB17 (ankyrin repeat and SOCS box containing 17)
- IFI44 (interferon induced protein 44)
- IFI44L (interferon induced protein 44 like)
- PTGFR (prostaglandin F receptor)
- SLC71A1 (solute carrier family 71 member 1)
- SLC35A3 (solute carrier family 35 member A3)
- ERBB3 (erb-b2 receptor tyrosine kinase 3)
- SASS6 (SAS-6 centriolar assembly protein)
- OR13C2 (olfactory receptor family 13 subfamily C member 2)
- AGL (amylo-alpha-1,6-glucosidase and 4-alpha-glucanotransferase)
- LRRC39 (leucine rich repeat containing 39)
- RNU5E-1 (RNA, U5E small nuclear 1)
- RNU5D-1 (RNA, U5D small nuclear 1)
- SLC44A5 (solute carrier family 44 member 5)
- MSH4 (mutS homolog 4)
- SNORD45A (small nucleolar RNA, C/D box 45A)
- SNORD45C (small nucleolar RNA, C/D box 45C)
- SNORD45B (small nucleolar RNA, C/D box 45B)
- ACADM (acyl-CoA dehydrogenase medium chain)
- RABGGTB (Rab geranylgeranyltransferase subunit beta)
- LINC01549 (long independently transcribed non-coding RNA 1549)
- DBT (dihydrolipoamide branched chain transacylase E2)
- TRMT13 (tRNA methyltransferase 13)
- DNAJB4 (DnaJ heat shock protein family (Hsp40) member B4)
- GIPC2 (GIPC PDZ domain containing family member 2)
- MIR125B2 (microRNA 125b-2)
- PIGV (phosphatidylinositol glycan anchor biosynthesis class V)
- ZDHHC18 (zDHHC palmitoyltransferase 18)
- CXADR (CXADR cell adhesion molecule)
- SFN (stratifin)
- BTG3 (BTG anti-proliferation factor 3)
- ZZZ3 (zinc finger ZZ-type containing 3)
- ADGRL4 (adhesion G protein-coupled receptor L4)
- LHX8 (LIM homeobox 8)
- MIR553 (microRNA 553)
- RTCA (RNA 3'-terminal phosphate cyclase)
- FPGT (fucose-1-phosphate guanylyltransferase)
- ARID1A (AT-rich interaction domain 1A)
- ERICH3 (glutamate rich 3)
- MIR5698 (microRNA 5698)
- PALMD (palmdelphin)
- MIGA1 (mitoguardin 1)
- USP33 (ubiquitin specific peptidase 33)
- SLC9A1 (solute carrier family 9 member A1)
- ST6GALNAC3 (ST6 N-acetylgalactosaminide alpha-2,6-sialyltransferase 3)
- GPATCH3 (G-patch domain containing 3)
- GPN2 (GPN-loop GTPase 2)
- POTEG (POTE ankyrin domain family member G)
- PIGK (phosphatidylinositol glycan anchor biosynthesis class K)
- RPA2 (replication protein A2)
- FUBP1 (far upstream element binding protein 1)
- NEXN (nexilin F-actin binding protein)
- EXTL2 (exostosin like glycosyltransferase 2)
- NR0B2 (nuclear receptor subfamily 0 group B member 2)
- PLPPR4 (phospholipid phosphatase related 4)
- MIR1976 (microRNA 1976)
- NCAM2 (neural cell adhesion molecule 2)
- ST6GALNAC5 (ST6 N-acetylgalactosaminide alpha-2,6-sialyltransferase 5)
- PLPPR5 (phospholipid phosphatase related 5)
- FAM76A (family with sequence similarity 76 member A)
- STX12 (syntaxin 12)
- PPP1R8 (protein phosphatase 1 regulatory subunit 8)
- SCARNA1 (small Cajal body-specific RNA 1)
- RPS6KA1 (ribosomal protein S6 kinase A1)
- IFI6 (interferon alpha inducible protein 6)
- GPR88 (G protein-coupled receptor 88)
- CDC14A (cell division cycle 14A)

Low copy number (108):
- SRBD1 (S1 RNA binding domain 1)
- MGST1 (microsomal glutathione S-transferase 1)
- SYPL1 (synaptophysin like 1)
- PSIP1 (PC4 and SRSF1 interacting protein 1)
- DDR2 (discoidin domain receptor tyrosine kinase 2)
- CCDC171 (coiled-coil domain containing 171)
- LOC646813 (DExH-box helicase 9 pseudogene)
- BNC2 (basonuclin zinc finger protein 2)
- C6orf52 (chromosome 6 open reading frame 52)
- VPS53 (VPS53 subunit of GARP complex)
- ULK4 (unc-51 like kinase 4)
- RET (ret proto-oncogene)
- EPHX2 (epoxide hydrolase 2)
- CNTLN (centlein)
- FGF7P3 (fibroblast growth factor 7 pseudogene 3)
- SH3GL2 (SH3 domain containing GRB2 like 2, endophilin A1)
- RETREG1 (reticulophagy regulator 1)
- LOC441601
- FYCO1 (FYVE and coiled-coil domain autophagy adaptor 1)
- CPNE4 (copine 4)
- CCL3L3 (C-C motif chemokine ligand 3 like 3)
- CCL3L1 (C-C motif chemokine ligand 3 like 1)
- TUSC3 (tumor suppressor candidate 3)
- EIPR1 (EARP complex and GARP complex interacting protein 1)
- FOXN1 (forkhead box N1)
- SPAG5-AS1 (SPAG5 antisense RNA 1)
- SPAG5 (sperm associated antigen 5)
- UNC119 (unc-119 lipid binding chaperone)
- PIGS (phosphatidylinositol glycan anchor biosynthesis class S)
- ALDOC (aldolase, fructose-bisphosphate C)
- RSKR (ribosomal protein S6 kinase related)
- SLC13A2 (solute carrier family 13 member 2)
- TMEM236 (transmembrane protein 236)
- PPY2P (pancreatic polypeptide 2, pseudogene)
- PYY2 (peptide YY 2 (pseudogene))
- MIR511 (microRNA 511)
- PDPR (pyruvate dehydrogenase phosphatase regulatory subunit)
- TRAF4 (TNF receptor associated factor 4)
- SNORD42A (small nucleolar RNA, C/D box 42A)
- TLCD1 (TLC domain containing 1)
- SNORD4B (small nucleolar RNA, C/D box 4B)
- NEK8 (NIMA related kinase 8)
- SLC46A1 (solute carrier family 46 member 1)
- VMA12 (vacuolar ATPase assembly factor VMA12)
- VTN (vitronectin)
- SEBOX (SEBOX homeobox)
- MIR4723 (microRNA 4723)
- SARM1 (sterile alpha and TIR motif containing 1)
- TNFAIP1 (TNF alpha induced protein 1)
- IFT20 (intraflagellar transport 20)
- TMEM97 (transmembrane protein 97)
- KRT18P55 (keratin 18 pseudogene 55)
- NLK (nemo like kinase)
- MRC1 (mannose receptor C-type 1)
- GRIA2 (glutamate ionotropic receptor AMPA type subunit 2)
- CREB5 (cAMP responsive element binding protein 5)
- MIR144 (microRNA 144)
- ERAL1 (Era like 12S mitochondrial rRNA chaperone 1)
- MIR451A (microRNA 451a)
- MIR4732 (microRNA 4732)
- MIR451B (microRNA 451b)
- BLTP2 (bridge-like lipid transfer protein family member 2)
- SDF2 (stromal cell derived factor 2)
- PROCA1 (protein interacting with cyclin A1)
- RAB34 (RAB34, member RAS oncogene family)
- SNORD42B (small nucleolar RNA, C/D box 42B)
- SUPT6H (SPT6 homolog, histone chaperone and transcription elongation factor)
- RPL23A (ribosomal protein L23a)
- SNORD4A (small nucleolar RNA, C/D box 4A)
- POLDIP2 (DNA polymerase delta interacting protein 2)
- KLRC2 (killer cell lectin like receptor C2)
- FMN2 (formin 2)
- KREMEN1 (kringle containing transmembrane protein 1)
- PHF12 (PHD finger protein 12)
- DHRS13 (dehydrogenase/reductase 13)
- FLOT2 (flotillin 2)
- DPH5 (diphthamide biosynthesis 5)
- CRYBA1 (crystallin beta A1)
- MYO18A (myosin XVIIIA)
- PIPOX (pipecolic acid and sarcosine oxidase)
- FAM222B (family with sequence similarity 222 member B)
- SEZ6 (seizure related 6 homolog)
- NUFIP2 (nuclear FMR1 interacting protein 2)
- CORO6 (coronin 6)
- ABHD15 (abhydrolase domain containing 15)
- GIT1 (GIT ArfGAP 1)
- TP53I13 (tumor protein p53 inducible protein 13)
- PI4KB (phosphatidylinositol 4-kinase beta)
- ZNF687 (zinc finger protein 687)
- MIR554 (microRNA 554)
- CGN (cingulin)
- RFX5 (regulatory factor X5)
- ANKRD13B (ankyrin repeat domain 13B)
- TUBBP5 (tubulin beta pseudogene 5)
- MIR4523 (microRNA 4523)
- TIPE2 (TNF alpha induced protein 8 like 2)
- SEMA6C (semaphorin 6C)
- TNFAIP8L2-SCNM1 (TNFAIP8L2-SCNM1 readthrough)
- VPS72 (vacuolar protein sorting 72 homolog)
- TMOD4 (tropomodulin 4)
- LYSMD1 (LysM domain containing 1)
- SCNM1 (sodium channel modifier 1)
- PSMD4 (proteasome 26S subunit ubiquitin receptor, non-ATPase 4)
- PIP5K1A (phosphatidylinositol-4-phosphate 5-kinase type 1 alpha)
- SELENBP1 (selenium binding protein 1)
- POGZ (pogo transposable element derived with ZNF domain)
- H3C13 (H3 clustered histone 13)
- CTSO (cathepsin O)
